Organism: Homo sapiens
Source: miEAA, miRPathDB GO Biological process mature

microRNAs (1):
- hsa-miR-199a-5p

microRNA set: heparan sulfate proteoglycan biosynthetic process
